Celiac Disease
Homo sapiens, Harmonizome dataset DisGeNET Gene-Phenotype Associations

A food allergy that is caused by a reaction located_in small intestine to gliadin, a prolamin (gluten protein) found in wheat, and similar proteins found in the crops of the tribe Triticeae. The disease is associated with HLA-DQ gene. It has_symptom abdominal pain, has_symptom constipation, has_symptom diarrhea, has_symptom nausea and vomiting, and has_symptom loss of appetite.. A malabsorption syndrome that is precipitated by the ingestion of GLUTEN-containing foods, such as wheat, rye, and barley. It is characterized by INFLAMMATION of the SMALL INTESTINE, loss of MICROVILLI structure, failed INTESTINAL ABSORPTION, and MALNUTRITION.|A food hypersensitivity that is caused by a reaction located_in small intestine to gliadin, a prolamin (gluten protein) found in wheat, and similar proteins found in the crops of the tribe Triticeae. The disease is associated with HLA-DQ gene. It has_symptom abdominal pain, has_symptom constipation, has_symptom diarrhea, has_symptom nausea and vomiting, and has_symptom loss of appetite.|A malabsorption syndrome that is precipitated by the ingestion of foods containing GLUTEN, such as wheat, rye, and barley. It is characterized by INFLAMMATION of the SMALL INTESTINE, loss of MICROVILLI structure, failed INTESTINAL ABSORPTION, and MALNUTRITION. (Experimental Factor Ontology, EFO_0001060)

Link: https://www.disgenet.org/browser/0/1/0/C1857845
Set type: phenotype
Association: gene-phenotype associations curated from genetic association studies
Measurement: genetic association by data aggregation from genome-wide association and other genetic association studies

Genes (1):
- MYO9B (myosin IXB)
